# octopamine receptor activity

Organism: Xenopus laevis
Source: Gene Ontology annotations
Aspect: molecular function
Evidence codes: IEA electronic annotation

Combining with the biogenic amine octopamine to initiate a change in cell activity. Octopamine is found in both vertebrates and invertebrates and can have properties both of a hormone and a neurotransmitter and acts as an adrenergic agonist.

Genes annotated directly (1):
- hrh4.g1.L (histamine receptor H4 gene g1 L homeolog): enables, IEA

Identifier: GO:0004989
Parent terms: is a G protein-coupled amine receptor activity
